Structure: tracheocyte
Species: Drosophila melanogaster
Database: Alliance of Genome Resources curated wild-type expression
Description: Epithelial cell of the tracheal epithelium.
Identifier: FBbt:00005038
Parent terms: is a epithelial cell; part of tracheal system
Child terms with annotated genes: larval tracheocyte (7); tracheolar cell (13)

Genes expressed here (3):
- form3 (formin 3): (embryonic stage 15, RNA in situ) PMID:15385168; (embryonic stage 11, RNA in situ) PMID:15385168; 3 more
- lola (longitudinals lacking): (embryonic stage, protein expression) PMID:8050351; (embryonic stage, immunohistochemistry) PMID:8050351
- par-6 (par-6): (embryonic stage 13, immunohistochemistry) PMID:11146625

Further genes annotated to more specific terms (20):
Atpalpha, btl, CG2310, CG4017, cora, Cpr51A, cysu, dlg1, Fas3, glob1, mas, Mipp1, Nach, Oamb, Osi20, Patj, peb, ppk11, shg, vvl
